Organism: Homo sapiens
Source: Enrichr library Rummagene signatures
Set type: gene sets mined from supplementary tables of open-access papers
Resource: https://rummagene.com/

Labelled up (20):
EPHB2, DNAJC3, RAP2B, PKD1, WDR1, ATP6V1H, ACTG1, NEDD4, PLXNA3, LAMA1, RAB3B, NCOR2, IGFBP3, UNC5B, PLEKHO1, PTPRM, CAMK1D, PAFAH1B2, DUSP15, DDR2

Gene set: PMC9538974-JCB 202111137 TableS3.xlsx-AD16 EX527 Up Genes GO BP-Unnamed 83
Study: PMC9538974
